Relations of Homo sapiens CARMIL1 in curated interaction databases, through Pathway Commons

CARMIL1 interacts with AAR2 (BioGRID) [PMID 28515276]; ACLY (BioGRID) [PMID 35831314]; BICD1 (BioGRID) [PMID 28718761]; C11orf52 (BioGRID) [PMID 34079125]; CAPZA1 (BioGRID) [PMID 33961781]; CAPZA2 (IntAct/BioGRID) [PMID 26186194, 26344197, 26496610, 28514442, 33961781]; CAPZB (BIND/BioGRID) [PMID 16054028, 26344197, 33961781, 35271311]; CDC42 (BioGRID) [PMID 31871319]; CDH1 (BioGRID) [PMID 25468996]; CEP43 (IntAct/BioGRID) [PMID 26638075]; CEP63 (IntAct) [PMID 35709258]; CHODL (BioGRID) [PMID 33961781]; DDX1 (BioGRID) [PMID 35831314]; DDX6 (BioGRID) [PMID 35831314]; DLG1 (BioGRID) [PMID 35831314]; EFTUD2 (BioGRID) [PMID 28515276]; EPB41L5 (BioGRID) [PMID 33961781]; FOXA1 (BioGRID) [PMID 35831314]; GAN (BioGRID) [PMID 26460568]; GLS (BioGRID) [PMID 35831314]; HNRNPL (BioGRID) [PMID 28611215]; HSF1 (IntAct/BioGRID) [PMID 27173435]; HUWE1 (IntAct/BioGRID) [PMID 26496610]; IDE (BioGRID) [PMID 35831314]; IL2RA (BioGRID) [PMID 33961781].
CARMIL1 interacts with KLC4 (BioGRID) [PMID 22939629]; KRAS (BioGRID) [PMID 34079125]; LCK (BioGRID) [PMID 34079125]; LSM14A (BioGRID) [PMID 35831314]; LYN (BioGRID) [PMID 34079125]; NAA40 (BioGRID) [PMID 33916271]; NRAS (BioGRID) [PMID 30639242]; NSF (BioGRID) [PMID 35831314]; OCIAD1 (BioGRID) [PMID 33961781]; PAK4 (IntAct/BioGRID) [PMID 26186194, 28514442, 33961781]; PAK5 (IntAct/BioGRID) [PMID 28514442, 33961781]; PARM1 (BioGRID) [PMID 33961781]; PDPK1 (BioGRID) [PMID 35831314]; PFN1 (BioGRID) [PMID 34079125]; PIANP (IntAct/BioGRID) [PMID 28514442, 33961781]; PIH1D1 (BioGRID) [PMID 28515276]; PLBD2 (BioGRID) [PMID 35831314]; PLEKHA4 (BioGRID) [PMID 31091453]; PRKCB (IntAct/BioGRID) [PMID 31980649]; PSME2 (BioGRID) [PMID 35831314]; RAB11A (BioGRID) [PMID 34079125]; RAB35 (BioGRID) [PMID 34079125]; RABIF (BioGRID) [PMID 35831314]; RAC1 (BioGRID) [PMID 31871319]; RAC2 (BioGRID) [PMID 31871319].
CARMIL1 interacts with RAC3 (BioGRID) [PMID 31871319]; RHOB (BioGRID) [PMID 34079125]; RHOG (BioGRID) [PMID 31871319]; RHOJ (BioGRID) [PMID 31871319]; RHOQ (BioGRID) [PMID 31871319]; RPP30 (BioGRID) [PMID 22939629]; SDC4 (BioGRID) [PMID 33961781]; SEC31A (BioGRID) [PMID 35831314]; SFN (IntAct/BioGRID) [PMID 36931259]; SH2D3C (IntAct/BioGRID) [PMID 31980649]; SH3KBP1 (BioGRID) [PMID 19531213]; SLAIN2 (BioGRID) [PMID 22939629]; STX6 (BioGRID) [PMID 34079125]; SUGT1 (BioGRID) [PMID 35831314]; TRIM67 (BioGRID) [PMID 36215168]; TWF1 (IntAct) [PMID 20360068]; VIRMA (BioGRID) [PMID 29507755]; YWHAG (IntAct/BioGRID) [PMID 36931259]; YWHAH (IntAct/BioGRID) [PMID 36931259]; ZPLD1 (IntAct/BioGRID) [PMID 28514442, 33961781]; ZRANB1 (BioGRID) [PMID 35944360].